posterior lateral plate mesoderm
Danio rerio, Alliance of Genome Resources curated wild-type expression

Identifier: ZFA:0005042
Synonyms: PLPM
Parent terms: is a mesoderm; part of lateral plate mesoderm
Child terms with annotated genes: pectoral fin field (33); pelvic fin field (1)
Aspect: zebrafish anatomy

Genes expressed here (67):
- adtrp1 (androgen dependent TFPI regulating protein 1): (Segmentation:5-9 somites, RNA in situ) PMID:30571485
- agtr2 (angiotensin II receptor, type 2): (Segmentation:14-19 somites, RNA in situ) PMID:19504456
- alas2 (5'-aminolevulinate synthase 2): (Segmentation:20-25 somites, RNA in situ) PMID:26512114; (Segmentation:10-13 somites, RNA in situ) PMID:17090656; 2 more
- aldh1a2 (aldehyde dehydrogenase 1 family, member A2): (Pharyngula:Prim-5, RNA in situ) PMID:22619390; (Segmentation:14-19 somites, RNA in situ) PMID:22619390; 3 more
- bif1.1 (BMP-inhibitory-factor 1.1): (Segmentation:5-9 somites, RNA in situ) PMID:30837221
- bif1.2 (BMP-inhibitory-factor 1.2): (Segmentation:5-9 somites, RNA in situ) PMID:30837221
- cdx4 (caudal type homeobox 4): (Segmentation:10-13 somites, RNA in situ) PMID:31852685
- cebpa (CCAAT enhancer binding protein alpha): (Segmentation:20-25 somites, RNA in situ) PMID:17258072; (Segmentation:10-13 somites, RNA in situ) PMID:17258072; 2 more
- crlf3 (cytokine receptor like factor 3): (Segmentation:5-9 somites, RNA in situ) PMID:35795682; (Segmentation:14-19 somites, RNA in situ) PMID:35795682; 1 more
- drl (draculin): (Segmentation:10-13 somites, RNA in situ) PMID:17090656; (Segmentation:10-13 somites, RNA in situ) PMID:31852685; 1 more
- erg (ETS transcription factor ERG): (Segmentation:5-9 somites, RNA in situ) PMID:19027849; (Segmentation:5-9 somites, RNA in situ) PMID:18832752; 3 more
- etsrp (ETS1-related protein): (Segmentation:10-13 somites, RNA in situ) PMID:18832752; (Segmentation:10-13 somites, RNA in situ) PMID:31852685; 8 more
- etv4 (ETS variant transcription factor 4): (Pharyngula:Prim-5, RNA in situ) PMID:17942484; (Pharyngula:Prim-15, RNA in situ) PMID:17942484; 1 more
- etv5b (ETS variant transcription factor 5b): (Pharyngula:Prim-5, RNA in situ) PMID:17942484; (Pharyngula:Prim-15, RNA in situ) PMID:17942484
- fech (ferrochelatase): (Segmentation:10-13 somites, RNA in situ) PMID:10985389
- fgf10a (fibroblast growth factor 10a): (Pharyngula:Prim-25, RNA in situ) PMID:17942484
- fgf24 (fibroblast growth factor 24): (Pharyngula:Prim-15, RNA in situ) PMID:17942484; (Pharyngula:Prim-25, RNA in situ) PMID:17942484
- fibinb (fin bud initiation factor b): (Segmentation:14-19 somites, RNA in situ) PMID:17196583; (Pharyngula:Prim-5, RNA in situ) PMID:17196583
- fli1 (Fli-1 proto-oncogene, ETS transcription factor): (Segmentation:5-9 somites, RNA in situ) PMID:18094332; (Segmentation:5-9 somites, RNA in situ) PMID:18832752; 8 more
- fli1rs (Fli-1 proto-oncogene, ETS transcription factor-related sequence): (Segmentation:10-13 somites, RNA in situ) PMID:18832752; (Segmentation:5-9 somites, RNA in situ) PMID:18832752; 1 more
- flt4 (fms related receptor tyrosine kinase 4): (Segmentation:10-13 somites, RNA in situ) PMID:17090656; (Segmentation:14-19 somites, RNA in situ) PMID:17090656
- foxc1a (forkhead box C1a): (Segmentation:5-9 somites, RNA in situ) PMID:29162723; (Segmentation:10-13 somites, RNA in situ) PMID:29162723
- gata1a (GATA binding protein 1a): (Pharyngula:Prim-5, RNA in situ) PMID:17567667; (Segmentation:5-9 somites, RNA in situ) PMID:23554940; 24 more
- gata2a (GATA binding protein 2a): (Segmentation:10-13 somites, RNA in situ) PMID:23021546; (Segmentation:5-9 somites, RNA in situ) PMID:21205096; 1 more
- gata5 (GATA binding protein 5): (Pharyngula:Prim-5, RNA in situ) PMID:15013808; (Segmentation:14-19 somites, RNA in situ) PMID:15013808
- gata6 (GATA binding protein 6): (Larval:Day 6, RNA in situ) PMID:15013808
- hand2 (heart and neural crest derivatives expressed 2): (Pharyngula:Prim-15, RNA in situ) PMID:25255084; (Pharyngula:Prim-25, RNA in situ) PMID:25255084; 4 more
- hbae1.1 (hemoglobin, alpha embryonic 1.1): (Pharyngula:Prim-5, RNA in situ) PMID:18941117
- hbbe1.1 (hemoglobin beta embryonic-1.1): (Segmentation:20-25 somites, RNA in situ) PMID:26512114; (Segmentation:5-9 somites, RNA in situ) PMID:17090656; 2 more
- hbbe2 (hemoglobin beta embryonic-2): (Pharyngula:Prim-5, RNA in situ) PMID:18941117
- hdr (hematopoietic death receptor): (Segmentation:14-19 somites, RNA in situ) PMID:16888647
- hey2 (hes related family bHLH transcription factor with YRPW motif 2): (Segmentation:5-9 somites, RNA in situ) PMID:17715064
- hhex (hematopoietically expressed homeobox): (Segmentation:10-13 somites, RNA in situ) PMID:31852685; (Segmentation:10-13 somites, RNA in situ) PMID:17090656; 1 more
- hmbsb (hydroxymethylbilane synthase, b): (Segmentation:10-13 somites, RNA in situ) PMID:19254693; (Segmentation:14-19 somites, RNA in situ) PMID:19254693
- isl1a (ISL LIM homeobox 1a): (Pharyngula:Prim-25, RNA in situ) PMID:17942484; (Pharyngula:Prim-5, RNA in situ) PMID:17942484; 1 more
- itgb1b (integrin subunit beta 1b): (Segmentation:10-13 somites, RNA in situ) PMID:31006651
- jam3b (junctional adhesion molecule 3b): (Segmentation:10-13 somites, RNA in situ) PMID:31852685
- kcnn1a (potassium calcium-activated channel subfamily N member 1a): (Segmentation:5-9 somites, RNA in situ) PMID:33728688
- kdrl (kinase insert domain receptor like): (Segmentation:10-13 somites, RNA in situ) PMID:17090656; (Segmentation:5-9 somites, RNA in situ) PMID:18388326; 1 more
- klf1 (KLF transcription factor 1): (Segmentation:20-25 somites, RNA in situ) PMID:26512114
- klf17 (KLF transcription factor 17): (Segmentation:10-13 somites, RNA in situ) PMID:21205096; (Segmentation:10-13 somites, RNA in situ) PMID:31852685; 5 more
- lft1 (lefty1): (Segmentation:10-13 somites, RNA in situ) PMID:21937597
- lmo2 (LIM domain only 2 (rhombotin-like 1)): (Segmentation:5-9 somites, RNA in situ) PMID:18388326; (Segmentation:5-9 somites, RNA in situ) PMID:21205096; 9 more
- meis3 (myeloid ecotropic viral integration site 3): (Pharyngula:Prim-25, RNA in situ) PMID:17942484; (Pharyngula:Prim-15, RNA in situ) PMID:17942484
- myb (MYB proto-oncogene, transcription factor): (Segmentation:10-13 somites, RNA in situ) PMID:17090656; (Segmentation:5-9 somites, RNA in situ) PMID:17090656; 1 more
- npas4l (neuronal PAS domain protein 4 like): (Segmentation:14-19 somites, RNA in situ) PMID:27411634; (Segmentation:10-13 somites, RNA in situ) PMID:31852685
- pax2a (paired box 2a): (Segmentation:5-9 somites, RNA in situ) PMID:21205096; (Segmentation:5-9 somites, RNA in situ) PMID:30837221; 1 more
- pitx2 (paired-like homeodomain 2): (Segmentation:20-25 somites, RNA in situ) PMID:21980297; (Segmentation:20-25 somites, RNA in situ) PMID:26531781
- ptpn9a (protein tyrosine phosphatase non-receptor type 9a): (Segmentation:10-13 somites, RNA in situ) PMID:24727614
- rap1b (RAP1B, member of RAS oncogene family): (Segmentation:10-13 somites, RNA in situ) PMID:31006651; (Segmentation:14-19 somites, RNA in situ) PMID:31006651; 1 more
- rarab (retinoic acid receptor, alpha b): (Segmentation:5-9 somites, RNA in situ) PMID:23990796
- runx1 (RUNX family transcription factor 1): (Segmentation:14-19 somites, RNA in situ) PMID:17567667; (Segmentation:5-9 somites, RNA in situ) PMID:17567667; 4 more
- sesn1 (sestrin 1): (Segmentation:14-19 somites, RNA in situ) PMID:17038485; (Segmentation:5-9 somites, RNA in situ) PMID:17038485; 1 more
- snx5 (sorting nexin 5): (Segmentation:10-13 somites, RNA in situ) PMID:16857196
- sox17 (SRY-box transcription factor 17): (Segmentation:5-9 somites, RNA in situ) PMID:21726513
- sox18 (SRY-box transcription factor 18): (Segmentation:5-9 somites, RNA in situ) PMID:18094332; (Segmentation:5-9 somites, RNA in situ) PMID:18377889; 4 more
- sox7 (SRY-box transcription factor 7): (Segmentation:20-25 somites, RNA in situ) PMID:18094332; (Segmentation:10-13 somites, RNA in situ) PMID:18094332; 4 more
- spaw (southpaw): (Segmentation:5-9 somites, RNA in situ) PMID:23791819; (Segmentation:10-13 somites, RNA in situ) PMID:21937597
- spi1b (Spi-1 proto-oncogene b): (Segmentation:5-9 somites, RNA in situ) PMID:17258072; (Segmentation:5-9 somites, RNA in situ) PMID:17090656; 7 more
- stab2 (stabilin 2): (Segmentation:10-13 somites, RNA in situ) PMID:19504456
- tal1 (T-cell acute lymphocytic leukemia 1): (Segmentation:5-9 somites, RNA in situ) PMID:21205096; (Segmentation:5-9 somites, RNA in situ) PMID:18377889; 16 more
- tbx5a (T-box transcription factor 5a): (Segmentation:26+ somites, RNA in situ) PMID:17196583; (Segmentation:14-19 somites, RNA in situ) PMID:17196583
- tmem88a (transmembrane protein 88 a): (Segmentation:10-13 somites, RNA in situ) PMID:23903195
- wnt2bb (wingless-type MMTV integration site family, member 2Bb): (Pharyngula:Prim-15, RNA in situ) PMID:23757411
- yrk (Yes-related kinase): (Segmentation:10-13 somites, RNA in situ) PMID:19504456
- zfpm2b (zinc finger protein, FOG family member 2b): (Segmentation:14-19 somites, RNA in situ) PMID:19504456
- znf148 (zinc finger protein 148): (Segmentation:5-9 somites, RNA in situ) PMID:16914492

Further genes annotated to more specific terms (27):
bmp2a, dhrs3a, dlx2a, dlx5a, fgfr2, frzb, hoxa11b, hoxa13b, hoxa9b, hoxb5b, hoxc6a, hoxd10a, hoxd11a, hoxd12a, hoxd4a, lbx1a, pdlim7, prdm1a, prrx1a, prrx1b, sox9b, spry1, tbx2b, twist1a, twist1b,
twist3, wnt2ba
